GO term: negative regulation of natural killer cell chemotaxis
Species: Canis lupus familiaris
Database: Gene Ontology annotations
Description: Any process that stops, prevents or reduces the frequency, rate or extent of natural killer cell chemotaxis.
Identifier: GO:2000502
Parent terms: is a negative regulation of lymphocyte chemotaxis; is a regulation of natural killer cell chemotaxis
Regulates: negatively regulates natural killer cell chemotaxis
Aspect: biological process
Evidence codes: IEA electronic annotation

Genes annotated directly (1):
- KLRK1 (killer cell lectin like receptor K1): involved in, IEA
